GO term: lysophosphatidic acid acyltransferase activity
Species: Homo sapiens
Database: Gene Ontology annotations
Description: Catalysis of the transfer of acyl groups from an acyl-CoA to lysophosphatidic acid to form phosphatidic acid.
Identifier: GO:0042171
Synonyms: LPAAT activity
Parent terms: is a lysophospholipid acyltransferase activity
Child terms with annotated genes: 1-acylglycerol-3-phosphate O-acyltransferase activity (21); 2-acylglycerol-3-phosphate O-acyltransferase activity (9)
Aspect: molecular function
Evidence codes: IBA biological aspect of ancestor; IDA direct assay; IEA electronic annotation

Genes annotated directly (7):
- ABHD4 (abhydrolase domain containing 4, N-acyl phospholipase B): enables, IBA
- ABHD5 (abhydrolase domain containing 5, lysophosphatidic acid acyltransferase): enables, IDA PMID:18606822; IBA
- ABHD8 (abhydrolase domain containing 8): enables, IBA
- LPCAT1 (lysophosphatidylcholine acyltransferase 1): enables, IBA; IEA
- LPCAT2 (lysophosphatidylcholine acyltransferase 2): enables, IBA; IEA
- LPCAT4 (lysophosphatidylcholine acyltransferase 4): enables, IBA; IEA
- PNPLA3 (patatin like domain 3, 1-acylglycerol-3-phosphate O-acyltransferase): enables, IDA PMID:22560221

Genes annotated directly: enables, IEA (5):
- AGPAT3 (1-acylglycerol-3-phosphate O-acyltransferase 3)
- AGPAT4 (1-acylglycerol-3-phosphate O-acyltransferase 4)
- GPAT3 (glycerol-3-phosphate acyltransferase 3)
- GPAT4 (glycerol-3-phosphate acyltransferase 4)
- SH3GLB1 (SH3 domain containing GRB2 like, endophilin B1)

Further genes annotated to more specific terms (12):
GPAT2 LCLAT1 AGPAT2 LPGAT1 MBOAT7 TAFAZZIN MBOAT1 AGPAT1 AGPAT5 CRLS1 LPCAT3 MBOAT2
